microRNA set: BDH2
Species: Homo sapiens
Database: miEAA, miRTarBase mature

microRNAs (4):
hsa-miR-766-3p, hsa-miR-21-5p, hsa-miR-346, hsa-miR-375-3p
